Compound: PD081279
Species: Homo sapiens
Database: Probes & Drugs

Targets (4):
- ADAM17 (ADAM metallopeptidase domain 17): biochemical pActivity 8.1
- MMP13 (matrix metallopeptidase 13): biochemical pActivity 5.96
- MMP14 (matrix metallopeptidase 14): biochemical pActivity 5.13
- MMP2 (matrix metallopeptidase 2): biochemical pActivity 5.79
